microRNA set: GO0051823 regulation of synapse structural plasticity
Species: Homo sapiens
Database: miEAA, miRWalk GO mature

microRNAs (3):
- hsa-miR-186-5p
- hsa-miR-335-5p
- hsa-miR-342-3p
